Disease: primary ciliary dyskinesia 51
Species: Homo sapiens
Database: Alliance of Genome Resources disease annotations
Description: A primary ciliary dyskinesia characterized by male infertility with markedly reduced progressive motility and multiple morphologic abnormalities of the flagella, chronic rhinosinusitis and bronchitis, and recurrent upper and lower respiratory infections that has material basis in homozygous or compound heterozygous mutation in the BRWD1 gene on chromosome 21q22. Situs abnormalities have been reported.
Identifier: DOID:0070764
Synonyms: BRWD1-related condition; CILD51
Parent terms: is a autosomal recessive disease; is a primary ciliary dyskinesia
Evidence codes: IAGP association of genotype and phenotype

Associated genes (1):
- BRWD1 (bromodomain and WD repeat domain containing 1): implicated, IAGP
